GO term: phosphatidylinositol biosynthetic process
Species: Candida tropicalis MYA-3404
Database: Gene Ontology annotations
Description: The chemical reactions and pathways resulting in the formation of phosphatidylinositol, any glycophospholipid in which the sn-glycerol 3-phosphate residue is esterified to the 1-hydroxyl group of 1D-myo-inositol.
Identifier: GO:0006661
Synonyms: phosphatidylinositol anabolism; phosphatidylinositol biosynthesis; phosphatidylinositol formation; phosphatidylinositol synthesis; phosphoinositide biosynthesis; phosphoinositide biosynthetic process
Parent terms: is a glycerophospholipid biosynthetic process; is a phosphatidylinositol metabolic process
Aspect: biological process
Evidence codes: IEA electronic annotation

Genes annotated directly (2):
- CTRG_06238 (phosphatidylinositol 4-kinase PIK1a): acts upstream of or within, IEA
- PIKA (1-phosphatidylinositol 4-kinase): acts upstream of or within, IEA
